Organism: Escherichia coli K-12
Source: Gene Ontology annotations
Aspect: molecular function
Evidence codes: IBA biological aspect of ancestor; IDA direct assay; IEA electronic annotation

Genes annotated directly (1):
- coaA: enables, IDA PMID:7929447; IEA; IBA

GO term: pantothenate kinase activity
Catalysis of the reaction: ATP + pantothenate = ADP + D-4'-phosphopantothenate.
Identifier: GO:0004594
Parent terms: is a kinase activity; is a phosphotransferase activity, alcohol group as acceptor
